PMC10291819-13287 2023 3380 MOESM11 ESM.pdf-49-OBSCN OBSCN
Homo sapiens, Enrichr library Rummagene kinases

Study: PMC10291819
Set type: gene sets mined from supplementary tables of open-access papers
Resource: https://rummagene.com/

Genes (29):
ADAM23, ADARB1, AP1M2, APLP1, AREG, C3AR1, CCDC81, CDH15, DOCK8, ERBB4, FOXF1, FSTL3, GALNT3, HGF, NRGN, PLEKHG3, POPDC2, PPP1R14C, RBM44, SEMA3D, SLC22A3, SLC47A1, SLC47A2, SORBS1, SSTR1,
SYNGR2, TMEFF2, TMSB15A, TRHDE
